CLN2 disease ORPHA:228349
Homo sapiens, Enrichr library Orphanet Augmented 2021

Set type: genes associated with a disease
Resource: http://www.orphadata.org/

Genes (101):
NCSTN, CARD16, TYROBP, TCIRG1, GPSM3, SMPD1, DAZAP2, CTSA, CTDNEP1, TPP1, CASP1, NUMB, ATF7, MAN2B1, USP4, PILRA, RNPEPL1, NAPA, ZFP36, MCOLN1, CTSB, GSTK1, SCAMP2, ARHGAP1, GNPTG,
USB1, C1orf162, PCBP1, RNASEK, CRTC2, PSAP, TRPV2, RIN3, GABARAP, IFNAR2, RAB11B, FTL, CAMTA2, SLAMF8, MYD88, PPM1M, ABTB1, VAMP2, SHFL, SUSD6, GRN, STX4, CD300C, UBA7, LGALS9,
TAPBP, NAGK, SH3BGRL3, GNAI2, LAPTM5, SIDT2, FERMT3, PLEKHO2, TICAM1, TGFB1, TGOLN2, FCER1G, NXF1, WASF2, HPS1, PTPN18, TMEM127, GPR108, ATP6AP1, CCDC159, ZYX, NAA60, ARSA, RNASE6, BET1L,
MBD6, MOB3A, MEF2D, TNFRSF14, MGAT1, RHOG, PLBD2, SIGLEC7, ATP6V0C, SRPRA, RAB7A, EIF1, WBP2, ARAP1, HGSNAT, CAPZB, SELPLG, MAN2B2, ENG, SP2, TRAPPC1, TNFSF12, RAB4B, FTH1, C3AR1,
CD68
